Slain1
Mus musculus, miEAA, miRTarBase mature

microRNAs (2):
mmu-miR-30e-5p, mmu-miR-340-5p
